# positive regulation of mitotic spindle formation (spindle phase one)

Organism: Schizosaccharomyces pombe
Source: Gene Ontology annotations
Aspect: biological process
Evidence codes: IMP mutant phenotype

Any process that activates or increases the frequency, rate or extent of the cell cycle process in which the distance is lengthened between poles of the mitotic spindle during mitotic prophase (spindle phase one).

Genes annotated directly (1):
- cut12 (protein Cut12): involved in, IMP PMID:9531532

Identifier: GO:0110161
Parent terms: is a positive regulation of mitotic spindle organization; is a regulation of mitotic spindle formation (spindle phase one); is a positive regulation of spindle assembly
Regulates: positively regulates mitotic spindle formation (spindle phase one)
